Organism: Homo sapiens
Source: MSigDB 2026.2.Hs, GO biological process

Members (25):
TERT MUS81 ANKLE1 MSH2 RAD51C DMC1 TERF2 ERCC1 XRCC3 SMC5 MSH3 BRCA2 ERCC4 RAD52 RAD51 SMC6 XRCC1 MRE11 RAD51D EME1 GEN1 RAD50 TEP1 NSMCE2 ZSCAN4

Set: GOBP_MITOTIC_RECOMBINATION
mitotic recombination
Exact source: GO:0006312
